Organism: Homo sapiens
Source: Harmonizome dataset DisGeNET Gene-Phenotype Associations
Set type: phenotype
Association: gene-phenotype associations curated from genetic association studies
Measurement: genetic association by data aggregation from genome-wide association and other genetic association studies

Genes (29):
- ABO (ABO, alpha 1-3-N-acetylgalactosaminyltransferase and alpha 1-3-galactosyltransferase)
- ACP1 (acid phosphatase 1)
- ADA (adenosine deaminase)
- BTD (biotinidase)
- G6PD (glucose-6-phosphate dehydrogenase)
- GALT (galactose-1-phosphate uridylyltransferase)
- GCLC (glutamate-cysteine ligase catalytic subunit)
- GGT1 (gamma-glutamyltransferase 1)
- GGTLC1 (gamma-glutamyltransferase light chain 1)
- GGTLC3 (gamma-glutamyltransferase light chain family member 3)
- GPI (glucose-6-phosphate isomerase)
- GSTK1 (glutathione S-transferase kappa 1)
- GSTM1 (glutathione S-transferase mu 1)
- GSTT1 (glutathione S-transferase theta 1)
- HK1 (hexokinase 1)
- HMOX1 (heme oxygenase 1)
- LOC102724197 (inactive glutathione hydrolase 2)
- NPC1 (NPC intracellular cholesterol transporter 1)
- NR1I2 (nuclear receptor subfamily 1 group I member 2)
- NR1I3 (nuclear receptor subfamily 1 group I member 3)
- OSM (oncostatin M)
- PRL (prolactin)
- SLC35A2 (solute carrier family 35 member A2)
- SLCO1B1 (solute carrier organic anion transporter family member 1B1)
- SLCO6A1 (solute carrier organic anion transporter family member 6A1)
- SMIM10L2A (small integral membrane protein 10 like 2A)
- SMIM10L2B (small integral membrane protein 10 like 2B)
- SPTA1 (spectrin alpha, erythrocytic 1)
- UGT1A1 (UDP glucuronosyltransferase family 1 member A1)

Set: Neonatal Jaundice
A pigmentation disease characterized by a high level of bilirubin in the blood, causing a yellowing of the skin and other tissues of a newborn infant. (Human Disease Ontology, DOID_2383)
Link: https://www.disgenet.org/browser/0/1/0/C0022353
